Golgi organization
Aspergillus nidulans FGSC A4, Gene Ontology annotations

A process that is carried out at the cellular level which results in the assembly, arrangement of constituent parts, or disassembly of the Golgi apparatus.

Identifier: GO:0007030
Synonyms: Golgi apparatus organization; Golgi organisation
Parent terms: is a organelle organization; part of endomembrane system organization
Child terms with annotated genes: vesicle fusion with Golgi apparatus (5)
Aspect: biological process
Evidence codes: IBA biological aspect of ancestor; IEA electronic annotation; IMP mutant phenotype

Genes annotated directly (5):
- ANIA_03015 (COG1/VPS51 family protein): involved in, IEA
- ANIA_04281 (Rab family GTPase ypt1): acts upstream of or within, IMP PMID:23714354
- ANIA_08226 (protein podB): involved in, IEA
- ANIA_08809 (Hid1 family protein): involved in, IBA; IEA
- ANIA_09526 (t-SNARE syntaxin): acts upstream of or within, IMP PMID:23714354

Genes annotated directly: involved in, IBA (11):
ANIA_06058, ANIA_08194, cog6, ANIA_10791, ANIA_01117, ANIA_10186, ANIA_04036, ANIA_01154, ANIA_04446, erv25, ANIA_05705

Further genes annotated to more specific terms (5):
ANIA_00706, ANIA_01973, ANIA_05127, ANIA_10878, sly1
